Organism: Gallus gallus
Source: Gene Ontology annotations
Aspect: biological process
Evidence codes: ISS sequence or structural similarity

Genes annotated directly (1):
- CAND1 (cullin associated and neddylation dissociated 1): involved in, ISS

Further genes annotated to more specific terms (9):
AIDA, CHP1, CHRM4, HSPB1, MAD2L2, PALM, PDCD4, PTPRJ, THY1

GO term: negative regulation of catalytic activity
Any process that stops or reduces the activity of an enzyme.
Identifier: GO:0043086
Synonyms: down regulation of enzyme activity; down-regulation of enzyme activity; down-regulation of metalloenzyme activity; downregulation of enzyme activity; negative regulation of enzyme activity
Parent terms: is a negative regulation of molecular function; is a regulation of catalytic activity
Child terms with annotated genes: negative regulation of adenylate cyclase activity (2); negative regulation of kinase activity (6); negative regulation of hydrolase activity (1); negative regulation of ubiquitin-protein transferase activity (1)
